DNA replication
Danio rerio, ZFIN single-gene phenotypes, by affected structure or process

The cellular metabolic process in which a cell duplicates one or more molecules of DNA. DNA replication begins when specific sequences, known as origins of replication, are recognized and bound by the origin recognition complex, and ends when the original DNA molecule has been completely duplicated and the copies topologically separated. The unit of replication usually corresponds to the genome of the cell, an organelle, or a virus. The template for replication can either be an existing DNA molecule or RNA.

Identifier: GO:0006260
Parent terms: is a DNA metabolic process
Child terms with annotated genes: DNA-templated DNA replication (1)
Aspect: biological process

Genes whose perturbation gives this phenotype (4):
- fbxo5 (F-box protein 5): (disrupted) fbxo5<hi2648Tg/hi2648Tg> ZDB-PUB-090828-20
- srebf1 (sterol regulatory element binding transcription factor 1): (increased process quality) srebf1<biu101/biu101> (AB) ZDB-PUB-201020-51
- tatdn1 (TatD DNase domain containing 1): (disrupted) AB + MO1-tatdn1 ZDB-PUB-121206-10
- ticrr (TopBP1-interacting, checkpoint, and replication regulator): (disrupted) ticrr<hi1573Tg/hi1573Tg> ZDB-PUB-100119-22

Further genes annotated to more specific terms (1):
polg
